# microtubule binding

Organism: Homo sapiens
Source: Gene Ontology annotations
Aspect: molecular function
Evidence codes: IBA biological aspect of ancestor; IDA direct assay; IEA electronic annotation; IMP mutant phenotype; ISS sequence or structural similarity; NAS non-traceable author statement; TAS traceable author statement

Binding to a microtubule, a filament composed of tubulin monomers.

Genes annotated directly (132):
- DCDC1 (doublecortin domain containing 1): enables, IDA PMID:22159412; IEA; IBA
- GJB6 (gap junction protein beta 6): enables, IDA PMID:19285977
- NAV3 (neuron navigator 3): enables, IDA PMID:25678558
- SAXO6 (stabilizer of axonemal microtubules 6): enables, IMP PMID:26337392; IEA; IBA
- CLIP1 (CAP-Gly domain containing linker protein 1): enables, IDA PMID:17889670
- CEP295 (centrosomal protein 295): enables, IDA PMID:27185865
- NDC80 (NDC80 kinetochore complex component): enables, IMP PMID:18455984
- CCDC66 (coiled-coil domain containing 66): enables, IDA PMID:28235840; IBA
- S100A8 (S100 calcium binding protein A8): enables, TAS PMID:22489132
- ABRAXAS2 (abraxas 2, BRISC complex subunit): enables, IDA PMID:26195665; IBA
- S100A9 (S100 calcium binding protein A9): enables, TAS PMID:22489132
- LRRK2 (leucine rich repeat kinase 2): enables, TAS PMID:24115276
- SBDS (SBDS ribosome maturation factor): enables, IDA PMID:18324336
- VAPB (VAMP associated protein B and C): enables, IDA PMID:18713837; IEA
- PLK1 (polo like kinase 1): enables, IDA PMID:12939256
- KIF23 (kinesin family member 23): enables, IDA PMID:11782313; IEA; IBA
- TUBGCP5 (tubulin gamma complex component 5): enables, IDA PMID:11694571
- CFAP144 (cilia and flagella associated protein 144): enables, IDA PMID:36191189
- MTCL1 (microtubule crosslinking factor 1): enables, IDA PMID:23902687; IBA
- PEX14 (peroxisomal biogenesis factor 14): enables, IDA PMID:21525035
- CFAP100 (cilia and flagella associated protein 100): enables, IMP PMID:40593606
- NUMA1 (nuclear mitotic apparatus protein 1): enables, IDA PMID:11956313; IDA PMID:12445386; IDA PMID:27462074; IEA
- CLASP1 (cytoplasmic linker associated protein 1): enables, IDA PMID:11290329; IMP PMID:12837247; IBA
- HOOK3 (hook microtubule tethering protein 3): enables, IDA PMID:11238449; IEA; IBA
- SVBP (small vasohibin binding protein): enables, IDA PMID:31324789
- JMY (junction mediating and regulatory protein, p53 cofactor): enables, IDA PMID:30420355
- CCDC170 (coiled-coil domain containing 170): enables, IDA PMID:28687497; IBA
- PSRC1 (proline and serine rich coiled-coil 1): enables, IBA; IEA; ISS PMID:12427559
- MAPT (microtubule associated protein tau): enables, IMP PMID:10747907; IDA PMID:1918161; TAS PMID:26363795; TAS PMID:26609151; 4 more
- NEFH (neurofilament heavy chain): enables, TAS PMID:17498690
- RPS3 (ribosomal protein S3): enables, IDA PMID:23131551
- KATNA1 (katanin catalytic subunit A1): enables, IDA PMID:10751153; IEA
- GAS2L2 (growth arrest specific 2 like 2): enables, IDA PMID:12584248; IEA
- SKA3 (spindle and kinetochore associated complex subunit 3): enables, IDA PMID:29487209
- RCC2 (regulator of chromosome condensation 2): enables, IMP PMID:12919680
- APC (APC regulator of Wnt signaling pathway): enables, IDA PMID:11166179; IDA PMID:16188939; IEA; IBA
- KIF5B (kinesin family member 5B): enables, IDA PMID:28426968; IEA; ISS; IBA
- CCP110 (centriolar coiled-coil protein 110): enables, IDA PMID:39847124
- GOLGA2 (golgin A2): enables, IDA PMID:26165940
- EML1 (EMAP like 1): enables, IMP PMID:24859200; ISS; IBA; IEA
- RACGAP1 (Rac GTPase activating protein 1): enables, IDA PMID:11782313
- PAFAH1B1 (platelet activating factor acetylhydrolase 1b regulatory subunit 1): enables, IBA; IEA; ISS PMID:10729324
- SPAST (spastin): enables, IDA PMID:15716377; IDA PMID:16219033; IDA PMID:17389232; IDA PMID:23745751; 2 more
- CEP44 (centrosomal protein 44): enables, IDA PMID:32060285
- KANSL1 (KAT8 regulatory NSL complex subunit 1): enables, IDA PMID:26243146
- CEP135 (centrosomal protein 135): enables, IDA PMID:27477386
- NUF2 (NUF2 component of NDC80 kinetochore complex): enables, IMP PMID:18455984
- MID2 (midline 2): enables, IMP PMID:11806752; IBA; IEA
- VAPA (VAMP associated protein A): enables, IMP PMID:18713837; IEA
- GAS2L3 (growth arrest specific 2 like 3): enables, IDA PMID:21561867; IEA
- RGS14 (regulator of G protein signaling 14): enables, IDA PMID:15917656; IEA
- CKAP5 (cytoskeleton associated protein 5): enables, IDA PMID:10770946; IBA
- RMDN1 (regulator of microtubule dynamics 1): enables, IDA PMID:18070910; IBA
- DNAI7 (dynein axonemal intermediate chain 7): enables, ISS; IBA
- FSD1 (fibronectin type III and SPRY domain containing 1): enables, IMP PMID:12154070; IBA
- SPC24 (SPC24 component of NDC80 kinetochore complex): contributes to, IBA
- SPEF1 (sperm flagellar and cilia associated 1): enables, ISS; IBA
- WDR90 (WD repeat domain 90): enables, IDA PMID:32946374
- MAPRE2 (microtubule associated protein RP/EB family member 2): enables, IDA (occurs in keratinocyte) PMID:25490267; IEA
- CENPE (centromere protein E): enables, IDA PMID:25908662; IEA; IBA
- BIRC5 (baculoviral IAP repeat containing 5): enables, TAS PMID:21536684; IDA PMID:9859993
- MAP4K4 (mitogen-activated protein kinase kinase kinase kinase 4): enables, IDA (occurs in keratinocyte) PMID:25490267
- KATNIP (katanin interacting protein): enables, IDA (part of negative regulation of motile cilium assembly; occurs in 9+2 motile cilium) PMID:26714646
- TUBGCP6 (tubulin gamma complex component 6): enables, IDA PMID:11694571
- RAE1 (ribonucleic acid export 1): enables, ISS PMID:15851029
- KIF2A (kinesin family member 2A): enables, IDA PMID:26323690; IEA; IBA
- REEP1 (receptor accessory protein 1): enables, IDA PMID:20200447; IBA
- SUN2 (Sad1 and UNC84 domain containing 2): enables, TAS PMID:10375507
- CCDC88A (coiled-coil and HOOK domain protein 88A): enables, ISS; IBA; IEA
- BCL2L11 (BCL2 like 11): contributes to, IDA PMID:21671007 | enables, IEA
- SACK1D (scaffolding CK1 anchoring protein D): enables, IDA PMID:18485706
- DCTN1 (dynactin subunit 1): enables, IMP PMID:16505168; IDA PMID:23874158; IDA PMID:26972003; IEA
- TERF1 (telomeric repeat binding factor 1): enables, IDA PMID:11943150
- RMDN2 (regulator of microtubule dynamics 2): enables, IDA PMID:18070910; IBA
- PRNP (prion protein (Kanno blood group)): enables, IDA PMID:16004966
- MAP10 (microtubule associated protein 10): enables, IDA PMID:23264731; IEA; IBA
- NDRG1 (N-myc downstream regulated 1): enables, IDA PMID:15247272
- STARD9 (StAR related lipid transfer domain containing 9): enables, IDA PMID:22153075; IEA; IBA
- DCX (doublecortin): enables, IDA PMID:14741102; IMP PMID:27292316; IEA
- KRIT1 (KRIT1 ankyrin repeat containing): enables, IDA PMID:17916086; IBA
- EML2 (EMAP like 2): enables, IDA PMID:11694528; IBA; IEA
- MAP7D3 (MAP7 domain containing 3): enables, IDA PMID:22142902
- FTCD (formimidoyltransferase cyclodeaminase): enables, IDA PMID:14697341; ISS; IEA
- FAM161A (FAM161 centrosomal protein A): enables, IMP PMID:22791751
- DNM2 (dynamin 2): enables, NAS PMID:7590285; IBA
- NEFM (neurofilament medium chain): enables, TAS PMID:17498690
- HDAC6 (histone deacetylase 6): enables, IDA PMID:19228685; ISS; IEA
- NME8 (NME/NM23 family member 8): enables, IDA PMID:17360648; IBA
- MAP9 (microtubule associated protein 9): enables, IMP (part of mitotic spindle assembly) PMID:16049101; IBA
- RMDN3 (regulator of microtubule dynamics 3): enables, IDA PMID:18070910; IBA
- DRG1 (developmentally regulated GTP binding protein 1): enables, IDA PMID:28855639
- MAP1B (microtubule associated protein 1B): enables, TAS PMID:26609151; IEA; ISS (occurs in brain); IBA
- CCDC61 (coiled-coil domain containing 61): enables, IMP PMID:32375023
- SKA2 (spindle and kinetochore associated complex subunit 2): enables, IDA PMID:19289083; IEA; IBA
- ARHGEF2 (Rho/Rac guanine nucleotide exchange factor 2): enables, IDA PMID:9857026; IEA
- MAP2 (microtubule associated protein 2): enables, TAS PMID:26609151; IEA; IBA
- CLIP3 (CAP-Gly domain containing linker protein 3): enables, IDA PMID:15262990; IMP PMID:20052288
- MAPRE3 (microtubule associated protein RP/EB family member 3): enables, IEA; ISS PMID:17310996
- SSNA1 (SS nuclear autoantigen 1): enables, IDA PMID:34970964
- LRPPRC (leucine rich pentatricopeptide repeat containing): enables, TAS PMID:12762840
- CFAP157 (cilia and flagella associated protein 157): enables, ISS; IBA; IEA
- CDK5RAP2 (CDK5 regulatory subunit associated protein 2): enables, IDA PMID:14654843; IBA
- GABARAPL2 (GABA type A receptor associated protein like 2): enables, NAS PMID:11414770
- RAB11A (RAB11A, member RAS oncogene family): enables, IDA (happens during mitotic M phase) PMID:24561039
- REEP4 (receptor accessory protein 4): enables, ISS; IBA
- ARL3 (ARF like GTPase 3): enables, IDA PMID:12417528
- CAMSAP1 (calmodulin regulated spectrin associated protein 1): enables, IDA PMID:19508979; IEA
- UXT (ubiquitously expressed prefoldin like chaperone): enables, TAS PMID:12762840
- KATNB1 (katanin regulatory subunit B1): enables, NAS PMID:10751153; IEA
- SPACA9 (sperm acrosome associated 9): enables, IDA PMID:36191189
- SAXO1 (stabilizer of axonemal microtubules 1): enables, IDA PMID:25673876; IEA; IBA
- EZR (ezrin): enables, IMP PMID:23857773
- VASH2 (vasohibin 2): enables, IDA PMID:31324789
- SPAG5 (sperm associated antigen 5): enables, IDA PMID:27462074
- MAP1A (microtubule associated protein 1A): enables, TAS PMID:26609151; IEA; ISS (occurs in spinal cord; occurs in early embryo; occurs in spinal cord; happens during start of neonate stage; occurs in spinal cord); IBA
- KIF20B (kinesin family member 20B): enables, IDA PMID:12740395; IEA; IBA
- CRIPT (CXXC repeat containing interactor of PDZ3 domain): enables, ISS; IBA; IEA
- MAP1S (microtubule associated protein 1S): enables, TAS PMID:12762840; IDA PMID:15528209; IEA; IBA
- MID1 (midline 1): enables, IMP PMID:11806752; IEA
- GAS2L1 (growth arrest specific 2 like 1): enables, IDA PMID:12584248; IEA
- FNTA (farnesyltransferase, CAAX box, subunit alpha): enables, IDA PMID:19228685
- KNL1 (kinetochore scaffold 1): enables, IDA PMID:30100357
- ZNF207 (zinc finger protein 207): enables, IDA PMID:24462186; IDA PMID:26388440; IBA; IEA
- ENKD1 (enkurin domain containing 1): enables, IDA PMID:35197565
- MTUS2 (microtubule associated scaffold protein 2): enables, IDA PMID:19543227; IBA
- SKA1 (spindle and kinetochore associated complex subunit 1): enables, IDA PMID:19289083; IDA PMID:24413531; IDA PMID:29487209; IEA; 1 more
- KIF18A (kinesin family member 18A): enables, IDA PMID:18680169; IEA; IBA
- WHAMM (WASP homolog associated with actin, golgi membranes and microtubules): enables, IDA PMID:18614018
- CLASP2 (cytoplasmic linker associated protein 2): enables, IDA PMID:24520051; IDA PMID:26003921; IBA
- CCSAP (centriole, cilia and spindle associated protein): enables, IDA PMID:26562023; IBA
- POLB (DNA polymerase beta): enables, IDA PMID:15725623
- MARK4 (microtubule affinity regulating kinase 4): enables, IDA PMID:14594945

Genes annotated directly: enables, IEA (38):
CAMSAP2, CAMSAP3, CCDC13, CCDC187, CENPF, CENPV, CEP350, CETN1, CETN2, CRYAB, DIAPH3, DRC4, FES, GABARAP, GAS2, GLI1, IFT54, JAKMIP1, JAKMIP2, JAKMIP3, KATNAL1, KATNAL2, KATNBL1, KIF11, KIF24,
KIF4A, KIF4B, MACF1, MAPRE1, NEIL2, OGG1, PPP5C, SNCA, SPAG8, STRBP, TRIM54, TUBA1A, VPS41

Genes annotated directly: enables, IBA (36):
- CCDC88B (coiled-coil and HOOK domain protein 88B)
- CGN (cingulin)
- DNM1L (dynamin 1L)
- WASL (WASP like actin nucleation promoting factor)
- TPGS1 (tubulin polyglutamylase complex subunit 1)
- GTSE1 (G2 and S-phase expressed 1)
- CCDC69 (coiled-coil domain containing 69)
- ABRAXAS1 (abraxas 1, BRCA1 A complex subunit)
- REEP2 (receptor accessory protein 2)
- DLGAP5 (DLG associated protein 5)
- MAST2 (microtubule associated serine/threonine kinase 2)
- OPA1 (OPA1 mitochondrial dynamin like GTPase)
- DNM3 (dynamin 3)
- HAUS6 (HAUS augmin like complex subunit 6)
- DNM1 (dynamin 1)
- MTCL2 (microtubule crosslinking factor 2)
- MAP1LC3B (microtubule associated protein 1 light chain 3 beta)
- MX1 (MX dynamin like GTPase 1)
- MTUS1 (microtubule associated scaffold protein 1)
- MAP1LC3A (microtubule associated protein 1 light chain 3 alpha)
- EML4 (EMAP like 4)
- MX2 (MX dynamin like GTPase 2)
- HAUS8 (HAUS augmin like complex subunit 8)
- TOGARAM1 (TOG array regulator of axonemal microtubules 1)
- MAP1LC3B2 (microtubule associated protein 1 light chain 3 beta 2)
- SPIRE1 (spire type actin nucleation factor 1)
- SPIRE2 (spire type actin nucleation factor 2)
- MACO1 (macoilin 1)
- MTCL3 (MTCL family member 3)
- EML3 (EMAP like 3)
- EML5 (EMAP like 5)
- REEP3 (receptor accessory protein 3)
- EML6 (EMAP like 6)
- SPATA4 (spermatogenesis associated 4)
- FMN2 (formin 2)
- TOGARAM2 (TOG array regulator of axonemal microtubules 2)

Genes annotated directly: enables, IEA; IBA (45):
APC2, CEP57, CEP57L1, DST, FMN1, HOOK1, HOOK2, KIF12, KIF13A, KIF13B, KIF15, KIF16B, KIF17, KIF18B, KIF19, KIF1A, KIF1B, KIF1C, KIF20A, KIF21A, KIF21B, KIF22, KIF25, KIF26B, KIF27,
KIF28P, KIF2B, KIF2C, KIF3A, KIF3B, KIF3C, KIF5A, KIF5C, KIF6, KIF7, KIF9, KIFC1, KIFC2, KIFC3, MAP4, MAP6, MAP6D1, NDEL1, PRC1, SAXO2

Genes annotated directly: enables, ISS (7):
- CHP1 (calcineurin like EF-hand protein 1)
- DYNC1I1 (dynein cytoplasmic 1 intermediate chain 1)
- FMR1 (fragile X messenger ribonucleoprotein 1)
- GAPDH (glyceraldehyde-3-phosphate dehydrogenase)
- IRAG2 (inositol 1,4,5-triphosphate receptor associated 2)
- SGIP1 (SH3GL interacting endocytic adaptor 1)
- TPPP (tubulin polymerization promoting protein)

Genes annotated directly: enables, IBA; IEA (4):
- CCDC88C (coiled-coil and HOOK domain protein 88C)
- CETN3 (centrin 3)
- NUSAP1 (nucleolar and spindle associated protein 1)
- CCSER2 (coiled-coil serine rich protein 2)

Genes annotated directly: enables, ISS; IEA (10):
- CAPN6 (calpain 6)
- CLIP2 (CAP-Gly domain containing linker protein 2)
- FGF13 (fibroblast growth factor 13)
- FHDC1 (FH2 domain containing 1)
- HDGFL3 (HDGF like 3)
- LUZP1 (leucine zipper protein 1)
- MAP7D2 (MAP7 domain containing 2)
- MAST1 (microtubule associated serine/threonine kinase 1)
- RP1 (RP1 axonemal microtubule associated)
- TRPV4 (transient receptor potential cation channel subfamily V member 4)

Genes annotated directly: enables, IEA; ISS; IBA (4):
CCDC181, KIF14, KIF26A, NDE1

Shown not to apply (1):
- CDK5 (cyclin dependent kinase 5): enables, TAS PMID:17491008

Complexes and other annotated entities (16):
- FTS-Hook-FHIP cargo adaptor complex, FHIP2B-HOOK1/2/3 variant: enables, NAS PMID:34882091
- Dynein-1 complex, variant 10: enables, NAS PMID:24986880
- Dynein-1 complex, variant 2: enables, NAS PMID:24986880
- CPAP-STIL complex: enables, IDA PMID:22020124
- FTS-Hook-FHIP cargo adaptor complex, FHIP2A-HOOK2 variant: enables, NAS PMID:34882091
- FTS-Hook-FHIP cargo adaptor complex, FHIP1B-HOOK1/3 variant: enables, NAS PMID:34882091
- FTS-Hook-FHIP cargo adaptor complex, FHIP1A-HOOK1/3 variant: enables, NAS PMID:34882091
- Dynein-1 complex, variant 4: enables, NAS PMID:24986880
- Dynein-1 complex, variant 12: enables, NAS PMID:24986880
- Chromosomal passenger complex, AURKB variant: enables, IDA PMID:9859993
- Dynein-1 complex, variant 8: enables, NAS PMID:24986880
- S100A9 complex: enables, NAS PMID:23123827
- Dynein-1 complex, variant 16: enables, NAS PMID:24986880
- Dynein-1 complex, variant 14: enables, NAS PMID:24986880
- Dynein-1 complex, variant 6: enables, NAS PMID:19229290
- Nexin-dynein regulatory complex: enables, NAS PMID:37258679

Further genes annotated to more specific terms (11):
- CLIP4 (CAP-Gly domain containing linker protein family member 4)
- HAUS4 (HAUS augmin like complex subunit 4)
- HAUS7 (HAUS augmin like complex subunit 7)
- KANSL3 (KAT8 regulatory NSL complex subunit 3)
- KNSTRN (kinetochore localized astrin (SPAG5) binding protein)
- STIM1 (stromal interaction molecule 1)
- TBCB (tubulin folding cofactor B)
- TTBK2 (tau tubulin kinase 2)
- TUBGCP2 (tubulin gamma complex component 2)
- TUBGCP3 (tubulin gamma complex component 3)
- TUBGCP4 (tubulin gamma complex component 4)

Identifier: GO:0008017
Parent terms: is a tubulin binding
Child terms with annotated genes: microtubule plus-end binding (19); microtubule minus-end binding (13); microtubule lateral binding (1)
